Gene list: PC(18:1(11Z)/22:1(13Z))
Species: Homo sapiens
Database: Harmonizome dataset HMDB Metabolites of Enzymes
Link: http://www.hmdb.ca/metabolites/HMDB08085
Set type: metabolite
Association: protein-metabolite associations by manual literature curation
Measurement: association by literature curation

Genes (77):
- ABCB4 (ATP binding cassette subfamily B member 4)
- APOA5 (apolipoprotein A5)
- ARFGAP1 (ARF GTPase activating protein 1)
- ATP10A (ATPase phospholipid transporting 10A (putative))
- ATP10B (ATPase phospholipid transporting 10B (putative))
- ATP10D (ATPase phospholipid transporting 10D (putative))
- ATP11A (ATPase phospholipid transporting 11A)
- ATP11B (ATPase phospholipid transporting 11B (putative))
- ATP11C (ATPase phospholipid transporting 11C (ATP11C blood group))
- ATP8A1 (ATPase phospholipid transporting 8A1)
- ATP8A2 (ATPase phospholipid transporting 8A2)
- ATP8B1 (ATPase phospholipid transporting 8B1)
- ATP8B2 (ATPase phospholipid transporting 8B2)
- ATP8B3 (ATPase phospholipid transporting 8B3)
- ATP8B4 (ATPase phospholipid transporting 8B4 (putative))
- ATP9A (ATPase phospholipid transporting 9A)
- BDH1 (3-hydroxybutyrate dehydrogenase 1)
- CEPT1 (choline/ethanolamine phosphotransferase 1)
- CHKA (choline kinase alpha)
- CHPT1 (choline phosphotransferase 1)
- CLC (Charcot-Leyden crystal galectin)
- LCAT (lecithin-cholesterol acyltransferase)
- LPCAT1 (lysophosphatidylcholine acyltransferase 1)
- LPCAT2 (lysophosphatidylcholine acyltransferase 2)
- LPCAT3 (lysophosphatidylcholine acyltransferase 3)
- LRAT (lecithin retinol acyltransferase)
- LYPLA1 (lysophospholipase 1)
- LYPLA2 (lysophospholipase 2)
- MOGAT2 (monoacylglycerol O-acyltransferase 2)
- PCTP (phosphatidylcholine transfer protein)
- PCYT1A (phosphate cytidylyltransferase 1A, choline)
- PCYT1B (phosphate cytidylyltransferase 1B, choline)
- PEBP1 (phosphatidylethanolamine binding protein 1)
- PEBP4 (phosphatidylethanolamine binding protein 4)
- PEMT (phosphatidylethanolamine N-methyltransferase)
- PITPNA (phosphatidylinositol transfer protein alpha)
- PITPNB (phosphatidylinositol transfer protein beta)
- PITPNM1 (phosphatidylinositol transfer protein membrane associated 1)
- PITPNM2 (phosphatidylinositol transfer protein membrane associated 2)
- PITPNM3 (PITPNM family member 3)
- PLA2G10 (phospholipase A2 group X)
- PLA2G12A (phospholipase A2 group XIIA)
- PLA2G12B (phospholipase A2 group XIIB)
- PLA2G15 (phospholipase A2 group XV)
- PLA2G1B (phospholipase A2 group IB)
- PLA2G2A (phospholipase A2 group IIA)
- PLA2G2C (phospholipase A2 group IIC)
- PLA2G2D (phospholipase A2 group IID)
- PLA2G2E (phospholipase A2 group IIE)
- PLA2G2F (phospholipase A2 group IIF)
- PLA2G3 (phospholipase A2 group III)
- PLA2G4A (phospholipase A2 group IVA)
- PLA2G4B (phospholipase A2 group IVB)
- PLA2G4C (phospholipase A2 group IVC)
- PLA2G4D (phospholipase A2 group IVD)
- PLA2G4E (phospholipase A2 group IVE)
- PLA2G4F (phospholipase A2 group IVF)
- PLA2G5 (phospholipase A2 group V)
- PLA2G6 (phospholipase A2 group VI)
- PLB1 (phospholipase B1)
- PLCD3 (phospholipase C delta 3)
- PLD1 (phospholipase D1)
- PLD2 (phospholipase D2)
- PLD3 (phospholipase D family member 3)
- PLD4 (phospholipase D family member 4)
- PLD6 (phospholipase D family member 6)
- PLSCR1 (phospholipid scramblase 1)
- PLSCR2 (phospholipid scramblase 2)
- PLSCR3 (phospholipid scramblase 3)
- PLSCR4 (phospholipid scramblase 4)
- PLSCR5 (phospholipid scramblase family member 5)
- PLTP (phospholipid transfer protein)
- PNPLA6 (patatin like domain 6, lysophospholipase)
- PTDSS1 (phosphatidylserine synthase 1)
- SCGB1A1 (secretoglobin family 1A member 1)
- SGMS1 (sphingomyelin synthase 1)
- SGMS2 (sphingomyelin synthase 2)
